Relations of Homo sapiens RANGRF in curated interaction databases, through Pathway Commons

RANGRF interacts with AGO3 (BioGRID) [PMID 26186194, 33961781]; B2M (IntAct/BioGRID) [PMID 28514442]; CASP6 (IntAct) [PMID 32814053]; EIF2S3 (IntAct) [PMID 32814053]; FGFR3 (IntAct) [PMID 32814053]; FKBP1A (IntAct) [PMID 32814053]; GNG2 (BioGRID) [PMID 33961781]; GSN (IntAct) [PMID 32814053]; HGS (BioGRID) [PMID 22939629]; HSPA2 (IntAct) [PMID 32814053]; IGSF6 (IntAct/BioGRID) [PMID 28514442, 33961781]; LAMP2 (IntAct) [PMID 32814053]; LRRC56 (IntAct/BioGRID) [PMID 28514442, 33961781]; MUC20 (IntAct/BioGRID) [PMID 28514442, 33961781]; PCTP (BioGRID) [PMID 33961781]; PDLIM1 (BioGRID) [PMID 26186194]; PHF19 (BioGRID) [PMID 26186194]; PLXDC2 (BioGRID) [PMID 33961781]; PTPN11 (IntAct/BioGRID) [PMID 27229929]; RAB30 (IntAct/BioGRID) [PMID 28514442, 33961781]; RAB3A (IntAct/BioGRID) [PMID 26186194, 28514442, 33961781]; RAN (IntAct/BioGRID/HPRD) [PMID 10811801, 11290418, 28514442, 32814053, 33961781, 35271311]; RANBP1 (BioGRID/HPRD) [PMID 10811801, 33961781]; RANBP3 (BioGRID) [PMID 35271311]; REXO5 (BioGRID) [PMID 33961781].
RANGRF interacts with SAPCD1 (IntAct/BioGRID) [PMID 26186194, 28514442, 33961781]; SGCZ (IntAct/BioGRID) [PMID 26186194, 28514442, 33961781]; SRSF2 (BioGRID) [PMID 33961781]; SS18L2 (IntAct) [PMID 35016035]; TANGO6 (BioGRID) [PMID 33961781]; THUMPD1 (BioGRID) [PMID 22939629]; TSEN15 (IntAct/BioGRID) [PMID 28514442, 33961781]; UBR3 (BioGRID) [PMID 33961781]; VWC2L (BioGRID) [PMID 33961781]; WDR59 (IntAct/BioGRID) [PMID 28514442, 33961781]; WNK1 (BioGRID) [PMID 33961781]; ZDHHC17 (IntAct/BioGRID) [PMID 24705354]; ZNF266 (IntAct/BioGRID) [PMID 28514442, 33961781].